organ system cancer
Xenopus tropicalis, Alliance of Genome Resources disease annotations

A cancer that is classified based on the organ it starts in.

Identifier: DOID:0050686
Parent terms: is a cancer; is a Neoplasms by Site
Child terms with annotated genes: respiratory system cancer (521); immune system cancer (384); musculoskeletal system cancer (347); integumentary system cancer (69); head and neck cancer (70); breast cancer (531); endocrine gland cancer (910); peritoneum cancer (1); cardiovascular cancer (32); reproductive organ cancer (645); hematologic cancer (568); nervous system cancer (439); gastrointestinal system cancer (1075); urinary system cancer (393); thoracic cancer (2)
Further genes annotated only to more specific terms: 2261
Evidence codes: IEA electronic annotation

Associated genes (1):
- il1r2 (interleukin 1 receptor type 2): implicated via orthology, IEA based on IL1R2 (Hsa)
